# Sox14 (Sox box protein 14)

Organism: Drosophila melanogaster
Source: TFLink, small- and large-scale evidence

Targets (72):
twz CG42268 fng SNF4Agamma CG2617 myo CG9216 CG5180 Fer2LCH Dyrk3 CG42354 DPCoAC Ip6k Elp5 ATPsynbeta CG9921 brwl CG14352 CG3437 mRpS10 Sod1 CG17834 CG4496 CG18549 CG3552
Cht11 Dpit47 CG42353 Cadps Fer1HCH-RB Gapdh2 Hexo1 CG8892 Gcn5 ph-p Vps33B Fer1HCH CG11076 ci Dsp1 ds PlexA CG1142 Art3 CG34126-RB CG31998 HmgZ Cen CG4558 ver
fws CG1635 Asator Cnx99A ey lgs mRpL23 CG2246 Gdap2 Sh3beta sbb CG31998-RA plexA-RB Arl4 CG5757 CG1275 Fur1 MFS10 anne CG4338 CG34126 Cp190
